methylmalonic acidemia
Homo sapiens, Rat Genome Database disease ontology annotations

An organic acidemia that involves an accumulation of methylmalonic acid in the blood.

Identifier: DOID:14749
Synonyms: isolated methylmalonic acidemia; methylmalonic aciduria; methylmalonicaciduria due to methylmalonic CoA mutase deficiency
Parent terms: is a organic acidemia
Child terms with annotated genes: methylmalonic aciduria due to methylmalonyl-CoA mutase deficiency (3); methylmalonic acidemia due to transcobalamin receptor defect (1); methylmalonic acidemia cblA type (1); methylmalonic acidemia cblB type (2); Methylmalonic Aciduria and Homocystinuria (9); methylmalonic acidemia cblD type (1)
Evidence codes: EXP inferred from experiment; IAGP association of genotype and phenotype

Genes annotated directly (20):
- ACSF3 (acyl-CoA synthetase family member 3): EXP from CTD PMID:21841779; IAGP from ClinVar; IAGP from ClinVar PMID:21785126; 3 more
- CAVIN1 (caveolae associated protein 1): EXP from CTD PMID:16823967
- CRABP2 (cellular retinoic acid binding protein 2): EXP from CTD PMID:16823967
- CYCS (cytochrome c, somatic): EXP from CTD PMID:16823967
- ETV6 (ETS variant transcription factor 6): IAGP from ClinVar PMID:15806161
- FCSK (fucose kinase): IAGP from ClinVar PMID:25741868
- GPD2 (glycerol-3-phosphate dehydrogenase 2): EXP from CTD PMID:16823967
- HCFC1 (host cell factor C1): IAGP from ClinVar PMID:1870093; IAGP from ClinVar PMID:24011988
- KARS1 (lysyl-tRNA synthetase 1): IAGP from ClinVar
- LOC126861452: IAGP from ClinVar PMID:15806161
- MMAA (metabolism of cobalamin associated A): IAGP from ClinVar; IAGP from ClinVar PMID:25741868; IAGP from ClinVar PMID:28492532
- MMAB (metabolism of cobalamin associated B): IAGP from ClinVar PMID:12471062
- MMACHC (metabolism of cobalamin associated C): IAGP from ClinVar PMID:11261516; IAGP from ClinVar PMID:16311595; IAGP from ClinVar PMID:24126030
- MMUT (methylmalonyl-CoA mutase): EXP from CTD PMID:16823967; IAGP from ClinVar; IAGP from ClinVar PMID:12402345; 10 more
- PURA (purine rich element binding protein A): IAGP from ClinVar
- SEPTIN11 (septin 11): EXP from CTD PMID:16823967
- SEPTIN2 (septin 2): EXP from CTD PMID:16823967
- SOD2 (superoxide dismutase 2): EXP from CTD PMID:16823967
- SUCLG2 (succinate-CoA ligase GDP-forming subunit beta): EXP from CTD PMID:16823967
- TCN2 (transcobalamin 2): IAGP from ClinVar PMID:20352340

Further genes annotated to more specific terms (11):
ABCD4 CD320 LMBRD1 MAN2B1 MMADHC MTR MVK PEX16 PRDX1 THAP11 TSEN54
